Organism: Homo sapiens
Source: CellMarker 2.0
Tissue: Lung
Condition: normal

Marker genes (1):
- TP63 (tumor protein p63): experiment (PMID 32109386)

Cell type: Mature basal cell, Lung
Papers: In Vitro and In Vivo Development of the Human Airway at Single-Cell Resolution. Developmental cell 2020 (PMID 32109386)
